GO term: appendage morphogenesis
Species: Drosophila melanogaster
Database: Gene Ontology annotations
Description: The process in which the anatomical structures of appendages are generated and organized. An appendage is an organ or part that is attached to the trunk of an organism, such as a limb or a branch.
Identifier: GO:0035107
Parent terms: is a anatomical structure morphogenesis; part of appendage development
Child terms with annotated genes: imaginal disc-derived appendage morphogenesis (335); post-embryonic appendage morphogenesis (325); appendage segmentation (23); antennal morphogenesis (14)
Aspect: biological process
Further genes annotated only to more specific terms: 335
Evidence codes: IEA electronic annotation; IMP mutant phenotype

Genes annotated directly (2):
- nub (nubbin): involved in, IMP PMID:21708143
- salm (spalt major): involved in, IEA
